# chromosome organization

Organism: Candida tropicalis MYA-3404
Source: Gene Ontology annotations
Aspect: biological process
Evidence codes: IEA electronic annotation

A process that is carried out at the cellular level that results in the assembly, arrangement of constituent parts, or disassembly of chromosomes, structures composed of a very long molecule of DNA and associated proteins that carries hereditary information. This term covers covalent modifications at the molecular level as well as spatial relationships among the major components of a chromosome.

Genes annotated directly: acts upstream of or within, IEA (6):
SMC4, GSP1, MEC1, SMC2, SMC3, SMC1

Further genes annotated to more specific terms (29):
- CAC2 (Cac2p)
- CAS1 (ATP-dependent DNA helicase)
- CDC13 (Cdc13p)
- CSE4 (centromeric DNA-binding histone H3-like protein)
- CTRG_02136 (uncharacterized protein)
- CTRG_02434 (RSC chromatin remodeling complex ATPase subunit)
- CTRG_02493 (DNA topoisomerase 3)
- CTRG_02793 (PIKK family serine/threonine-protein kinase)
- CTRG_05256 (uncharacterized protein)
- ESP1 (separase)
- EST1 (Est1p)
- EST3 (telomerase subunit)
- GCF1 (Gcf1p)
- HIR1 (Hir1p)
- MAD2 (spindle checkpoint protein)
- MCM2 (MCM DNA helicase complex subunit)
- ORC4 (origin recognition complex subunit 4)
- RAD52 (recombinase)
- RAP1 (DNA-binding transcription factor)
- SGO1 (Sgo1p)
- SIR2 (Sir2p)
- STN1 (Stn1p)
- TEL1 (DNA-binding protein kinase)
- TEN1 (Ten1p)
- TERT (Tertp)
- TOP1 (DNA topoisomerase 1)
- TOP2 (DNA topoisomerase 2)
- YCS4 (condensin subunit)
- YKU80 (ATP-dependent DNA helicase)

Identifier: GO:0051276
Synonyms: chromosome organisation; DNA condensation
Parent terms: is a organelle organization
Child terms with annotated genes: sister chromatid segregation (8); sister chromatid cohesion (3); chromosome condensation (4); telomere organization (12); maintenance of DNA repeat elements (1); kinetochore organization (5); DNA conformation change (3); mitochondrial chromosome packaging (1)
